Phenotype: inviable after spore germination, multiple cell divisions, unequal chromosome segregation
Species: Schizosaccharomyces pombe
Database: PomBase single-locus phenotype annotations
Description: A phenotype in which a spore germinates to produce a cell that undergoes two or more rounds of cell division during which chromosomes segregate unequally, and then dies.
Identifier: FYPO:0003742
Synonyms: inviable following spore germination, multiple cell divisions, unequal chromosome segregation; inviable germinated spore, multiple cell divisions, unequal chromosome segregation; lethal after spore germination, multiple cell divisions, unequal chromosome segregation
Parent terms: is a inviable after spore germination, multiple cell divisions

Genes whose perturbation gives this phenotype (3):
- mis16 (histone H4 chaperone, CENP-A recruiting complex CENP-A chaperone Mis16): mis16delta (deletion, microscopy) PMID:15369671
- stn1 (telomere cap complex subunit Stn1): stn1delta (deletion, microscopy) PMID:17715303
- ten1 (telomere cap complex subunit Ten1): ten1delta (deletion, microscopy) PMID:17715303
